Compound: halcinonide
Species: Homo sapiens
Database: DSigDB
Evidence: approved drug, PubChem bioassay activity

Targets (4):
- AR (androgen receptor): Potency 0.0032 uM
- CFTR (CF transmembrane conductance regulator)
- NFE2L2 (NFE2 like bZIP transcription factor 2): Potency 0.0082 uM; Potency 0.0116 uM
- NR3C1 (nuclear receptor subfamily 3 group C member 1): IC50 0.00161 uM; Potency 0.0018 uM; Ratio Potency (uM) 0.00196039 uM
